# renovascular hypertension

Organism: Homo sapiens
Source: Harmonizome dataset HPO Gene-Disease Associations
Set type: phenotype
Association: gene-phenotype associations by mapping disease genes to disease phenotypes
Measurement: association by data aggregation

Genes (11):
ELN ALMS1 BAZ1B GTF2I ABCC6 CLIP2 LIMK1 COL3A1 RFC2 TBL2 GTF2IRD1

Link: http://compbio.charite.de/hpoweb/showterm?id=HP:0100817
